HSF1 (heat shock transcription factor 1)
Homo sapiens, ChEA3, GTEx co-expression library

Content: the 300 genes whose expression follows the factor's most closely across GTEx samples

Co-expressed genes (300):
FBXW5 SHARPIN BAG6 YBX1 ALKBH7 NELFE DNAJC4 DYRK3 STK11 C1orf56 DCAF5 SPATA24 TDRD10 NDUFAF3 MLF1 FBXO25 AURKAIP1 DNAAF3 REC114 INCA1 WDR62 ZC2HC1C SFMBT1 NKAPL SLC6A16
DRG1 ABHD1 GKAP1 MRGBP ZBTB20 MISFA CCDC116 PFN4 ELP5 PTDSS2 CATSPER3 DNAJC5G FAM186B AGBL5 YBX2 TUBG1 RNF126P1 AURKC C16orf95 ACRBP TSACC FNDC11 CHCT1 SPINK2 ROPN1
LINC02901 SLC35G3 PPM1G HDGFL1 ACR RUVBL2 KIF9 MROH7 ATP8B5P BOLL CRAT XRRA1 PHF7 TEX56P LEF1-AS1 C16orf90 OPN5 RPL10L MCHR2-AS1 MAEL COX8C LINC01191 AKR1E2 SAYSD1 TUBA3D
RSPH6A KLHL10 CCDC87 CATSPERD ACTL7B ATP1A4 ZMYND10 PRKACG FTMT SPACA1 CATSPERZ DNAAF8 GPR135 PCSK4 FAM221B CCDC42 MARCHF11 CIMAP1C LRWD1 MROH5 GTF2A2 ODF2 LYZL2 SPACA4 RBAKDN
FBRS FBXO24 LYZL4 GGN FAM217A DYRK4 DSCR8 ROPN1B TMEM225B IZUMO4 C22orf23 SPATA4 RBMXL2 NUP98 PDHA2 ZPBP CALR3 SEPTIN12 CCDC158 RNF148 GPS2 BOD1L2 CLGN DDI1 SPACA3
CT62 SOX30 GTSF1 MROH2B CMTM2 TEX38 LINC01095 ZNRF4 NUTM1 CCER1 CCDC197 SYCE3 MARCHF10 ST7L ZNF628 IL13 CPA5 ULK4 ADAM30 NUP210L TULP2 SPATA31F1 TBL2 ERICH6 GGA1
CCDC63 CCDC110 CATSPERT SPESP1 ZNF433 IHO1 CETN1 IRGC LCA5L SPATA31G1 ERICH2 H1-7 PRPS1L1 GK2 MEX3B PAPOLB TBATA OR2H1 CSMD2-AS1 ACTRT2 LINC00930 OPLAH CCDC182 ADAM29 PRSS54
IZUMO2 NDUFV2-AS1 CATSPER4 LYZL1 TEX51 TMCO2 UBE2U ROPN1L TMPRSS12 ADAM32 SMG7-AS1 HSF5 GARIN5B ACTL10 CIMIP4 RNF151 WDR87 SPMAP2 SERPINB6 LRRC74A TPD52L3 TCP11 SPACA7 EFCAB6 PPP1R2B
NT5C1B CAPN11 C9orf43 SLCO6A1 TCP10L TMEM270 UBL4B CCDC185 COX7B2 RNF113B CFAP97D1 RPL39L AKAP3 ZPBP2 LINC02583 TSKS KDM4D DKKL1 LINC01815 TMEM239 PGK2 SUN5 DEUP1 RAB11FIP5 SWI5
PABPC3 GARIN1B FANCD2OS SRRM5 FAM228A SPDYA BPIFA3 PRR30 EQTN CCDC27 TTC29 SPATA19 KRT18P55 RNF114 PIH1D2 SAXO1 LINC01304 SPATA16 C1orf167 PPP3R2 TTLL13 DUSP15 GOLGA2P9 ACTRT3 SH3RF2
EXD1 LINC00301 PHKG2 KLF17 POU5F2 TTLL10 SSMEM1 GJA8 ACTL7A ACTL9 BTG4 FAM170A AKAP1 RNF133 SUN3 ZNF541 MBD1 TBC1D21 AARSD1 TXNDC2 LINC01471 IQCF3 IQUB PROCA1 MROH8
LINC00927 MIR663AHG LDHC CLPB CABLES2 ADAD2 TBC1D28 DAB1-AS1 KRABD1 CCHCR1 SLC9B1 LINC01016 C12orf42 DRC10 GAPDHS IQCF1 RFPL3S RGSL1 TEX35 CIBAR1P2 TEKT3 ZC3H11D SHCBP1L ZFAND4 TTC21A
